Organism: Homo sapiens
Source: miEAA, miRPathDB GO Biological process mature

microRNAs (16):
- hsa-miR-138-5p
- hsa-miR-133b
- hsa-miR-221-3p
- hsa-miR-145-5p
- hsa-miR-133a-5p
- hsa-miR-124-3p
- hsa-miR-31-5p
- hsa-miR-23a-3p
- hsa-miR-224-5p
- hsa-miR-625-3p
- hsa-miR-1-3p
- hsa-miR-200c-3p
- hsa-miR-135a-5p
- hsa-miR-135b-5p
- hsa-miR-199a-5p
- hsa-miR-206

microRNA set: positive regulation of actin filament bundle assembly
